Organism: Homo sapiens
Source: Rat Genome Database disease ontology annotations
Evidence codes: EXP inferred from experiment; IAGP association of genotype and phenotype; ISS sequence or structural similarity

Genes annotated directly (8):
- BRAF (B-Raf proto-oncogene, serine/threonine kinase): IAGP from ClinVar PMID:25741868
- LDB3 (LIM domain binding 3): IAGP from ClinVar PMID:25741868
- MYBPC3 (myosin binding protein C3): EXP from CTD; IAGP from ClinVar; IAGP from OMIM; 66 more
- MYH7 (myosin heavy chain 7): IAGP from ClinVar PMID:23233322
- NCF1 (neutrophil cytosolic factor 1): IAGP from ClinVar
- RYR2 (ryanodine receptor 2): IAGP from ClinVar
- TCAP (titin-cap): IAGP from ClinVar PMID:12507422
- TNNT2 (troponin T2, cardiac type): IAGP from ClinVar PMID:25741868

Disease: hypertrophic cardiomyopathy 4
A familial hypertrophic cardiomyopathy that has material basis in heterozygous, homozygous, or compound heterozygous mutation in the gene encoding cardiac myosin-binding protein C (MYBPC3) on chromosome 11p11.
Identifier: DOID:0110310
Synonyms: CMH4; familial hypertrophic cardiomyopathy 4
Parent terms: is a familial hypertrophic cardiomyopathy
